Disease: Joubert syndrome 21
Species: Homo sapiens
Database: Rat Genome Database disease ontology annotations
Description: A Joubert syndrome that has material basis in homozygous or compound heterozygous mutation in the CSPP1 gene on chromosome 8q13.
Identifier: DOID:0110990
Synonyms: CSPP1-RELATED CONDITION; CSPP1-RELATED DISORDERS; JBTS21
Parent terms: is a Joubert syndrome
Evidence codes: IAGP association of genotype and phenotype

Genes annotated directly (1):
- CSPP1 (centrosome and spindle pole associated protein 1): IAGP from ClinVar; IAGP from OMIM; IAGP from ClinVar PMID:16199547; 10 more
